Relations of Homo sapiens ATXN10 in curated interaction databases, through Pathway Commons

ATXN10 interacts with ABCA1 (BioGRID) [PMID 16498633]; ABCE1 (BioGRID) [PMID 25659154, 35271311]; ACLY (BioGRID) [PMID 24981860]; ANKRD55 (BioGRID) [PMID 31620119]; AP2B1 (IntAct) [PMID 32814053]; API5 (IntAct) [PMID 32814053]; APP (IntAct) [PMID 30664241]; B2M (IntAct) [PMID 28169297]; BAK1 (IntAct) [PMID 32814053]; BAP1 (BioGRID) [PMID 35446349]; BIRC3 (BioGRID) [PMID 30948266]; BRD4 (BioGRID) [PMID 32416067]; BSG (IntAct/BioGRID) [PMID 17353931]; BTNL9 (BioGRID) [PMID 33961781]; C9orf78 (BioGRID) [PMID 35241646]; CA9 (BioGRID) [PMID 23181366]; CCDC8 (BioGRID) [PMID 24711643]; CCND1 (BioGRID) [PMID 21654808]; CCNF (BioGRID) [PMID 36114006]; CD1C (IntAct) [PMID 32814053]; CD40 (BioGRID) [PMID 33961781]; CD70 (BioGRID) [PMID 33961781]; CDC23 (IntAct) [PMID 32814053]; CDKN3 (BioGRID) [PMID 28675297]; CENPJ (IntAct/BioGRID) [PMID 26638075].
ATXN10 interacts with CENPV (IntAct) [PMID 32814053]; CEP128 (IntAct/BioGRID) [PMID 26638075]; CEP152 (IntAct/BioGRID) [PMID 26638075]; CEP162 (IntAct/BioGRID) [PMID 26638075]; CFTR (IntAct/BioGRID) [PMID 26618866, 36012204]; COMTD1 (BioGRID) [PMID 33961781]; COPS3 (IntAct) [PMID 32814053]; CTNNA1 (BioGRID) [PMID 35831314]; CUL3 (IntAct/BioGRID) [PMID 21145461, 35563538]; CWF19L2 (IntAct) [PMID 32814053]; DDRGK1 (BioGRID) [PMID 32807901]; DIABLO (BioGRID) [PMID 32877691]; DIP2A (IntAct) [PMID 32814053]; DISC1 (IntAct) [PMID 31413325]; DLD (IntAct/BioGRID) [PMID 29128334]; DNAJC7 (BioGRID) [PMID 33957083]; DOT1L (BioGRID) [PMID 35850772]; DSCR9 (IntAct) [PMID 35914814]; DUSP22 (BioGRID) [PMID 27432908]; EFL1 (BioGRID) [PMID 35831314]; EGFR (IntAct/BioGRID) [PMID 15657067, 23956138, 25754235]; EGLN3 (BioGRID) [PMID 26972000]; EPHA1 (BioGRID) [PMID 33961781]; FAM174A (BioGRID) [PMID 33961781]; FBXO32 (BioGRID) [PMID 33462405].
ATXN10 interacts with FN1 (BioGRID) [PMID 16498633]; GABRA1 (BioGRID) [PMID 36030824]; GATA3 (IntAct/BioGRID) [PMID 35140242]; GLS (BioGRID) [PMID 16498633]; GNB1 (BioGRID) [PMID 16498633]; GNB2 (BioGRID/HPRD) [PMID 16498633]; GOLGA1 (BioGRID) [PMID 16498633]; GSTK1 (IntAct/BioGRID) [PMID 17353931]; H3C13 (IntAct) [PMID 32814053]; H3C14 (IntAct) [PMID 32814053]; H3C15 (IntAct) [PMID 32814053]; HNRNPK (IntAct) [PMID 32814053]; HSCB (IntAct/BioGRID) [PMID 28380382]; HSPA1A (BioGRID) [PMID 22863883]; HSPA1B (BioGRID) [PMID 22863883]; HSPA7 (BioGRID) [PMID 22863883]; HSPA8 (IntAct/BioGRID) [PMID 22863883, 29568061, 32687490]; HSPB1 (IntAct/BioGRID) [PMID 25277244]; HTR6 (IntAct/BioGRID) [PMID 23027611, 28298427]; HYAL2 (IntAct) [PMID 32814053]; IFI16 (IntAct/BioGRID) [PMID 25665578]; ILK (IntAct) [PMID 17353931]; KLRC1 (BioGRID) [PMID 33961781]; L3MBTL2 (IntAct/BioGRID) [PMID 24981860]; LAMB3 (IntAct/BioGRID) [PMID 26496610].
ATXN10 interacts with LIMS1 (IntAct/BioGRID) [PMID 23414517]; LMBR1L (BioGRID) [PMID 31073040]; LPIN1 (IntAct) [PMID 32814053]; LRATD1 (IntAct) [PMID 32814053]; LRRK2 (IntAct) [PMID 31046837]; MAGEA6 (IntAct) [PMID 17353931]; MAGED1 (IntAct/BioGRID) [PMID 17353931]; MAPK6 (BioGRID) [PMID 26972000]; MAPT (IntAct) [PMID 35063084]; MAX (BIND) [PMID 12808131]; MEN1 (BioGRID) [PMID 35850772]; MFSD4A (BioGRID) [PMID 33961781]; MICAL2 (IntAct) [PMID 32814053]; MKI67 (IntAct/BioGRID) [PMID 26949251]; MLC1 (IntAct) [PMID 32814053]; MLLT6 (IntAct) [PMID 32814053]; MRPS16 (BioGRID) [PMID 16498633]; MTMR14 (IntAct/BioGRID) [PMID 27880917, 28675297]; MYC (BIND/IntAct/BioGRID) [PMID 12808131, 26496610, 30415952, 32814053]; NCOA4 (IntAct) [PMID 32814053]; NUDC (BioGRID) [PMID 35831314]; OCIAD1 (BioGRID) [PMID 33961781]; OGT (BioGRID) [PMID 32994395]; P2RY8 (BioGRID) [PMID 33961781]; PEG10 (BioGRID) [PMID 34467244].
ATXN10 interacts with PHB2 (IntAct) [PMID 17353931]; PHF19 (IntAct) [PMID 32814053]; PHLDA3 (IntAct) [PMID 17353931]; PIAS1 (IntAct) [PMID 32814053]; PLCG1 (BioGRID) [PMID 35831314]; PLEKHA4 (BioGRID) [PMID 31091453]; PPP1R12A (IntAct/BioGRID) [PMID 16498633, 32814053, 35271311]; PRC1 (BioGRID) [PMID 31586073]; PRKN (BioGRID) [PMID 35256949, 35509820]; PTGER4 (IntAct/BioGRID) [PMID 28298427]; PTP4A3 (IntAct) [PMID 17353931]; PTPMT1 (BioGRID) [PMID 28675297]; PTPRA (BioGRID) [PMID 28675297]; PTPRH (BioGRID) [PMID 28675297]; PTPRM (BioGRID) [PMID 28675297]; PTPRN (BioGRID) [PMID 27432908]; RAB5IF (IntAct) [PMID 17353931]; RAF1 (BioGRID) [PMID 36244648]; RHOF (BioGRID) [PMID 31871319]; RPN2 (BioGRID) [PMID 36168628]; RUFY1 (BioGRID) [PMID 36282215]; S1PR4 (BioGRID) [PMID 33961781]; SAMD3 (IntAct) [PMID 32814053]; SAP18 (IntAct) [PMID 17353931]; SCLT1 (IntAct/BioGRID) [PMID 26638075].
ATXN10 interacts with SDC3 (BioGRID) [PMID 28675297]; SERPINH1 (BioGRID) [PMID 22863883]; SKIC8 (IntAct) [PMID 32814053]; SLC16A11 (IntAct) [PMID 28666119]; SLU7 (IntAct) [PMID 32814053]; SMARCA4 (BioGRID) [PMID 35271311]; SNAI1 (BioGRID) [PMID 29331416]; SOCS6 (BioGRID) [PMID 28883622]; SOSTDC1 (BioGRID) [PMID 32801337]; SPATA22 (IntAct) [PMID 32814053]; SPATA2L (IntAct) [PMID 32814053]; SPG11 (IntAct); STIP1 (BioGRID) [PMID 33239621]; STOM (IntAct/BioGRID) [PMID 27173435]; STYXL1 (IntAct/BioGRID) [PMID 17353931]; SULT4A1 (IntAct) [PMID 32814053]; TFDP2 (BioGRID) [PMID 24981860]; TGFBR2 (BioGRID) [PMID 28443643]; TIPARP (BioGRID) [PMID 35439318]; TLE1 (IntAct) [PMID 32814053]; TMEM171 (BioGRID) [PMID 33961781]; TNFRSF14 (IntAct) [PMID 17353931]; TPST2 (BioGRID) [PMID 33961781]; TPT1 (BioGRID) [PMID 28846114]; TRIM67 (BioGRID) [PMID 36215168].
ATXN10 interacts with TUBA1C (IntAct/BioGRID) [PMID 26496610]; TWIST2 (IntAct) [PMID 32814053]; UBE2A (IntAct/BioGRID) [PMID 26496610]; UBQLN2 (IntAct/BioGRID) [PMID 32814053, 33277362]; UBQLN3 (IntAct) [PMID 32814053]; UBQLNL (IntAct) [PMID 32814053]; USP9X (BioGRID) [PMID 30584065]; UTP14A (IntAct) [PMID 32814053]; VCP (BioGRID) [PMID 23383273]; VIM (IntAct) [PMID 32814053]; VIRMA (BioGRID) [PMID 29507755]; VTN (BioGRID) [PMID 24981860]; WRAP73 (IntAct) [PMID 17353931]; WWOX (BioGRID) [PMID 30619736]; WWP1 (BioGRID) [PMID 29635000]; XPO5 (BioGRID) [PMID 35831314]; ZDHHC5 (IntAct) [PMID 31402609]; ZKSCAN5 (IntAct) [PMID 32814053]; ZNF232 (IntAct) [PMID 32814053]; ZNF774 (IntAct) [PMID 32814053]; ZRANB1 (BioGRID) [PMID 35944360].